Organism: Homo sapiens
Source: Enrichr library DepMap CRISPR GeneDependency CellLines 2023
Set type: genes whose CRISPR knockout reduces the fitness of a cancer cell line
Resource: https://depmap.org/

Genes (438):
CNIH4, HNRNPA2B1, RICTOR, LENG1, LDB1, UBE2S, THOC6, PTK2, NXT1, LARP1, MEMO1, BRCA1, MZT2A, TXNRD1, MRPL15, MRPL51, ZEB2, DPY19L2, EPN3, COG4, MRPL14, SEC23IP, RPP25L, TCERG1, NUP58,
TMEM242, SCG5, FANCF, KIFBP, TLCD1, ASCC3, LCE3A, UNC50, VPS16, C3orf38, RANBP1, MSL1, MYO9B, POU2F1, SLC35D1, JAK1, NACA2, CYB561D1, ACHE, CTAGE9, CCL4, USP18, SFTA2, INTS14, SURF4,
MRPS27, NDUFV1, POLR2M, HIGD2A, GATAD2A, MIPEP, IL6ST, XRCC2, UNC45A, OR4D9, MRPS18B, SAP130, MRPL23, EPS8L1, STT3A, COASY, ITGB5, CDCA3, ICE2, KLHL11, NDUFS2, PRCC, CD276, KLRC2, PLEKHM1,
STXBP3, IRS1, LIAS, STAT3, PSTK, MRPL24, TACC3, MRPS35, TMEM50B, SCNM1, NSMCE4A, CHTF18, ARPP19, HAPLN2, ARF1, ZNF730, ZNF587, CTC1, CFDP1, UBE2V1, MRPL50, RNF123, SINHCAF, KLF16, WDR48,
STN1, SEC31A, KIF18B, UBALD2, MRPS30, LENG8, RNF168, NSMCE1, ERCC6L, PDE12, PRORP, DSCC1, MRPL40, BARD1, GMNN, OR4K1, NASP, CCDC137, ZNF593, KMT2B, NAA30, FURIN, ESCO2, SLC3A2, YME1L1,
NAA38, REV3L, CNTNAP3B, SLC2A1, FANCA, MCMBP, UQCRQ, NDUFA3, EARS2, SHLD2, MON2, BCS1L, SCAF11, IGF1R, WARS2, FANCL, WDR73, SPAG5, RNASEH2C, KRTAP9-6, VCL, SEPSECS, INTS15, EHMT2, RAD51B,
ZNF687, ITGAV, PRKAR2A, FERMT2, NDUFB8, NFKBIE, QRICH1, AP3S1, INTS10, SEC23A, C5orf15, GLRX5, PRDX1, PYURF, NFYA, NFATC2IP, SCAF1, LLPH, ATP5ME, CLN6, EXOC2, OLFML3, MEX3A, MEN1, DICER1,
ARMC10, SLC30A9, VPS54, ZNHIT1, RAPGEFL1, PRKAR1A, CBFB, SRRM2, HNRNPA1, PTAR1, FBXO7, NR2C2AP, RAB1A, OR8A1, E2F3, MAPKAP1, C1orf52, MTFMT, NDUFS1, TOX4, ADH5, SETD5, KRTAP5-3, HECTD1, MRPL46,
MINDY2, TAFAZZIN, PDCD6IP, MRPL3, MRPS26, ACTR5, TTC14, FOSL2, PPIH, ZFC3H1, NDUFA6, CIAO2A, RBM12, EIF5B, COA5, COIL, PRDM10, C18ORF21, CWC25, WWTR1, FANCI, CSH2, EIF3K, SPTSSA, FAAP20,
EXOC8, FANCM, LARP4, SLX4, PRPF39, CHD8, FANCG, AKIRIN1, CLPB, JUN, AARS2, NDUFA13, LMNA, KIAA1143, VTI1B, GPX8, DIPK1A, VPS39, H1-2, EEFSEC, COQ2, HEXIM1, TROAP, UBE2H, VOPP1,
KRTCAP2, LEMD2, USE1, UBA5, OR6C6, PDGFRA, PIK3CA, SPR, MRPS31, CAB39, TRMT10C, NDUFS7, TADA2A, GOLGA8R, GSDMA, PEF1, TMEM216, SSH1, ATP5MK, DPY30, MARCHF5, FBLIM1, SPECC1L, SUB1, JPH4,
PC, FAAP100, ENSA, FAAP24, LUC7L2, UTP14A, PIGY, MIA3, TEKT4, WAC, WAPL, EAF1, RPRD1B, TM7SF2, LSM12, WDR26, CDC25A, TRAPPC13, ARHGAP11A, CASC3, FANCE, RDM1, EPOP, MTRF1L, SLC35B2,
SNRNP48, CACYBP, CCDC12, UBE2Q1, MANF, CIRSR, AIFM1, MRPL54, TAF1D, RPUSD4, CENPX, MRPL2, GFM1, MED19, MAEA, MRPS25, TEFM, BAP1, SSBP3, DEF8, ARID2, RANBP9, SCYL1, POT1, NPEPPS,
NONO, CTDNEP1, RPRD1A, CITED4, COX10, UBE2T, RUNX2, AGAP9, RMND5A, CHTF8, INTS13, PDSS1, ZMIZ1, DMRTA2, SLC25A28, RRAGA, THAP12, SVBP, RNF40, MRPS15, TRMT6, ZNF658, MRPL58, LMNB1, GLRX3,
MAPK14, MED10, ANKRD17, ASH2L, SLC4A7, MICOS10, RASA4, MIMS1, SMARCAL1, FEM1B, FARS2, DHX30, HAP1, MED15, RSPH9, FIS1, SLC25A38, CUL2, KRAS, USP1, ATP5IF1, NFRKB, PTTG1, SAR1A, MTMR4,
BET1, NFE2L1, RAB5IF, DLST, CCNE2, LAMTOR4, CNPY2, KCTD10, CDIN1, PABIR1, LAMTOR1, PTOV1, SLC25A26, HAX1, METTL15, FCHO2, DUXA, POLR3D, TSEN34, MED7, COXFA4, MRPL17, CNOT9, CXCL2, MRPL28,
ZNF132, NOA1, ZNF468, KAT2A, VPS4A, HYDIN, UFM1, SPCS1, YEATS2, INHBE, MRPS17, MEAF6, MRE11, SLIRP, NDUFB4, RANBP3, UFC1, BSN, ZC3H10, SEPTIN11, SLC31A1, ATAD5, DDX1, MRPL48, SMIM3,
ADSS2, CDS2, SAFB, BTAF1, KDM8, MTF1, METTL17, TIPRL, STEAP3, BRAT1, DYRK1A, DNAJA1, ATP23

Gene list: Saos-2
